Organism: Drosophila melanogaster
Source: FlyBase phenotype annotations (phenotypic class, or the anatomical structure affected)

Genes whose perturbation gives this phenotype (1):
- Ras64B (Ras oncogene at 64B): Ras64B<Val14> (maternal effect) PMID:2838380; Ras64B<Val14.hs> (maternal effect) PMID:2838380

Phenotype: ventral sternopleural bristle
The most ventral of the sternopleural bristles of the adult mesothoracic preepisternum.
Identifier: FBbt:00004319
Parent terms: is a sternopleural bristle
